# developmental and epileptic encephalopathy 72

Organism: Danio rerio
Source: Alliance of Genome Resources disease annotations
Evidence codes: IEA electronic annotation

A developmental and epileptic encephalopathy characterized by onset around 5 months of age of infantile spasms, hypsarrhythmia on EEG, and severely delayed psychomotor development with impaired or absent walking and language skills that has material basis in heterozygous mutation in the NEUROD2 gene on chromosome 17q12.

Associated genes (1):
- neurod2 (neuronal differentiation 2): implicated via orthology, IEA based on NEUROD2 (Hsa)

Identifier: DOID:0112208
Synonyms: DEE72; early infantile epileptic encephalopathy 72; EIEE72; NEUROD2-RELATED CONDITION
Parent terms: is a early infantile epileptic encephalopathy; is a autosomal dominant disease; is a developmental and epileptic encephalopathy
